Organism: Homo sapiens
Source: Harmonizome dataset GO Biological Process Annotations 2025
Set type: biological process
Association: gene-biological process associations from curated gene annotations
Measurement: association by literature curation

Genes (62):
AKTIP, ALS2, ANXA8L1, ARFGEF2, CAV1, CAV2, CD34, CHMP2B, CORO1A, DNAJC13, DNM1, EPS15, EXOC8, FHIP1B, FNBP1L, HOOK1, HOOK2, HOOK3, LAMTOR1, LAPTM4B, PHETA1, PHETA2, PI4K2A, PI4K2B, PLEKHA3,
PLEKHF1, PLEKHF2, PLEKHJ1, RAB14, RAB22A, RNF26, SAR1A, SAR1B, SNX10, SNX11, SNX33, SORT1, SQSTM1, SRGN, SRPX, SYT1, TRAPPC1, TRAPPC10, TRAPPC13, TRAPPC2, TRAPPC2L, TRAPPC3, TRAPPC4, TRAPPC5, TRAPPC6B,
TRAPPC9, UBR4, USP50, USP8, VPS11, VPS18, VPS33B, WASHC4, WASHC5, WASL, ZFYVE16, ZNF547

Gene list: vesicle organization
A process that is carried out at the cellular level which results in the assembly, arrangement of constituent parts, or disassembly of a vesicle. (Gene Ontology, GO_0016050)
Link: http://amigo.geneontology.org/amigo/term/GO:0016050
